O-acyl-L-carnitine transmembrane transport
Mus musculus, Gene Ontology annotations

The process in which O-acyl-L-carnitine is transported across a membrane.

Identifier: GO:1902616
Synonyms: O-acylcarnitine transmembrane transport
Parent terms: is a quaternary ammonium group transport; is a transmembrane transport
Aspect: biological process
Evidence codes: IDA direct assay; IEA electronic annotation

Genes annotated directly (3):
- Slc22a1 (solute carrier family 22 (organic cation transporter), member 1): involved in, IDA PMID:28942964; IDA PMID:34040533
- Slc25a20 (solute carrier family 25 (mitochondrial carnitine/acylcarnitine translocase), member 20): involved in, IEA
- Slc25a29 (solute carrier family 25 (mitochondrial carrier, palmitoylcarnitine transporter), member 29): acts upstream of or within, IDA PMID:12882971
